PF-03814735
Homo sapiens, DSigDB

Evidence: kinase inhibitor profiling, Roche panel

Targets (17):
- AURKA (aurora kinase A): Ki 3.98107 nM
- FES (FES proto-oncogene, tyrosine kinase): Ki 12.5893 nM
- CDK5 (cyclin dependent kinase 5): Ki 12.5893 nM
- JAK2 (Janus kinase 2): Ki 3.98107 nM
- FER (FER tyrosine kinase): Ki 3.16228 nM
- ITK (IL2 inducible T cell kinase): Ki 3.98107 nM
- TYK2 (tyrosine kinase 2): Ki 12.5893 nM
- FGFR3 (fibroblast growth factor receptor 3): Ki 5.01187 nM
- STK17A (serine/threonine kinase 17a): Ki 3.16228 nM
- RET (ret proto-oncogene): Ki 3.16228 nM
- TBK1 (TANK binding kinase 1): Ki 12.5893 nM
- LRRK2 (leucine rich repeat kinase 2): Ki 0.630957 nM
- PLK4 (polo like kinase 4): Ki 6.30957 nM
- FLT1 (fms related receptor tyrosine kinase 1): Ki 10.0 nM
- FLT3 (fms related receptor tyrosine kinase 3): Ki 12.5893 nM
- PTK2 (protein tyrosine kinase 2): Ki 7.94328 nM
- RPS6KA3 (ribosomal protein S6 kinase A3): Ki 10.0 nM
